Organism: Bos taurus
Source: Gene Ontology annotations
Aspect: biological process
Evidence codes: ISS sequence or structural similarity

Genes annotated directly (1):
- VIL1 (villin 1): involved in, ISS

GO term: cytoplasmic actin-based contraction involved in cell motility
The actin filament-based movement by which cytoplasmic actin filaments slide past one another resulting in a contraction that propels the cell from one place to another.
Identifier: GO:0060327
Parent terms: is a actin-mediated cell contraction; part of cell motility
